# HCC78

Organism: Homo sapiens
Source: Harmonizome dataset DepMap CRISPR Gene Dependency
Set type: cell line
Association: gene-cell line associations by sensitivity of cell line to gene knockdown
Measurement: relative cell proliferation

Genes (1552):
BRSK1, ZNF765, NLRP9, PTPRH, TMEM150B, DNAAF3, SLC34A2, LILRB4, ABCA7, LILRB1, LIM2, VSTM1, ZNF554, PCSK4, GNG7, LILRA1, NLRP5, ESAM, AURKC, ZNF805, ARHGAP20, HSPBP1, FRMD4B, ZNF471, ZNF784,
GNPDA1, FCAR, CADPS, TAFA4, DRC7, CNTN3, ZNF835, KISS1R, TMC4, COX6B2, GRAMD1B, TAFA1, SLC4A2, PCDHB16, SIGLECL1, FEZF2, CBARP, ACAD8, REEP6, DENND3, APOA4, ZNF865, AQP11, TNNI3, EOGT,
PPP1R12C, ZNF304, ZFP28, CSNK1G2, TMEM25, SHC2, TMEM190, GP6, IZUMO4, ZNF665, NLRC5, SHISA7, MIER2, SCGB3A2, SCAMP4, ATXN7, KBTBD8, EPN1, LPP, INSYN2B, ARL6IP5, TMF1, KCNJ5, CEP15, ZNF524,
PLCH2, ZNF628, NECTIN1, SPMAP2, GJB1, PLK5, DMRT1, ATP8B3, PPP6R1, TMPRSS9, CCL22, CACNG8, PLPP2, CUL4A, STK10, BTBD2, NCR1, APOC4, PIP5K1C, FPR1, ETFB, TMEM86B, MOB1B, OGFOD1, SYNPR,
LENG9, RHD, MEX3D, TNNT1, PROK2, TARM1, PWWP3A, TLE6, SERPINF2, SSC5D, ST14, HMG20B, TBXA2R, LAIR2, WBP2, GIPC3, APBA3, ROBO1, USP31, P4HB, APOA5, COL22A1, FOXI1, FCGR3A, TSPAN5,
DNAJC18, CELF5, BLID, ZNF649, ELF3, DAPK3, GRIN3B, GADD45B, SLC12A3, TMPRSS3, ARL2BP, CIRBP, LMNB2, ZNF320, SPATS2L, RDH13, FAM13B, LEFTY2, NXPE4, FREM1, SPATA45, LILRB5, CCDC89, SMYD4, CDC42SE2,
DCAF8L1, KMT5C, PADI4, SETD6, PCDHGA12, SBNO2, MMP15, PIGR, NLRX1, RAB11FIP1, ADGRG1, R3HDM4, PLAC1, GPRC5B, SLC6A2, LMOD3, ADAM19, MCAM, SNCB, DMRTA1, SIGLEC9, TICAM1, PSME3IP1, KIF17, ARHGEF10L,
PRTN3, KCNK9, SPP2, NLRP2, WDR45B, ZSCAN5A, CD3G, MXRA8, MYADML2, NKX2-1, MSANTD2, SPMIP10, SAMD11, CCN4, ANGPTL1, ITGAL, SORBS2, GLRA3, RTP5, PLPPR3, CDCP1, APC2, NLRP8, CETP, MAS1L,
MAGI1, HES4, TOX3, SLC22A3, GALNT10, SLC35E2B, SMKR1, FASTK, EBLN2, NEXMIF, LAIR1, COL4A4, ZNF264, LILRB2, NLRP12, MTRR, CXorf66, CPNE2, PWWP2A, ISOC2, ARSG, ATAD3C, RNF186, ZNF580, MFSD12,
CX3CL1, SETD7, SLC16A14, RASGEF1C, RAPGEF5, ZNF350, XPNPEP1, TMTC4, AMH, ZNF319, ZNF579, ARPC1B, PCDHB7, SUCLG2, MGAT4B, MAB21L2, FPR2, PALM, TTC36, TTYH1, TLCD3A, TM4SF19, MAP3K13, RBL2, RPS6KA2,
TSHZ1, PTPRG, EIF4E3, ADGRG3, GAL3ST2, NEURL4, CELA3A, PTPRK, IL11, EFNA2, THAP4, SQSTM1, PLLP, TIPE1, SLC38A1, SIGLEC7, OXT, SMIM24, PROB1, NFIC, REXO1, C16orf89, ANKRD33B, LINGO3, NAGPA,
NOTUM, C1orf35, PRSS57, KLF3, CCDC85C, H4C6, STK25, THY1, MYDGF, FLT4, CREB3L2, MROH1, SNTN, RAMP1, FGF1, NKAIN4, MYO1E, GRAMD2B, QTGAL, PRR14, TMEM238, DAB2IP, LILRA5, ENDOD1, TOX2,
PLXNA4, ANKRD9, SLIT3, MEST, RNF144B, NAT14, C7orf33, ALPG, GRHL3, TTLL4, CD300C, PHLDB1, THOP1, ARAP3, MUL1, SH2B1, GXYLT2, RNF26, FAM174C, PEAK3, ZNF668, CCDC106, AZU1, QPRT, RLIM,
GCGR, NANOS2, IFT54, P4HA2, TECTA, UTS2R, ADAMTS16, FOXI2, H4C2, SYT5, PLIN3, HPR, CATSPERQ, CD7, ZNF578, UBXN11, ARHGEF37, CFAP96, DPYSL5, ZNF786, CCDC40, BIN3, LGALS3, COQ9, PHYKPL,
MAPK11, TNFRSF17, GPR157, LRRC14, CTLA4, SACK1A, AMN, CYB5R1, FABP6, MYOT, GRIK4, C1QTNF2, PER3, AK3, GNA11, LGMN, GPX6, ITGB1BP1, CPE, DRC10, TSACC, CKM, ADRA1B, ATP6V1C2, NRROS,
OSBPL2, MIDN, MOB3A, SPEF1, ZNF410, PCDHB12, GAMT, SLC16A3, PLA2G2A, ZNF701, VSNL1, PANK4, CPTP, SLC39A11, FCRL6, ZNF528, ATG7, FZD5, PCDHB11, COMMD4, ZNF347, DNMT3L, EXPH5, FBLN5, EFHD1,
ZNF251, VSIG2, SFTPA2, MYADM, SEC14L5, CFAP263, SMURF2, FGF22, VPS26B, SLC50A1, ELANE, ACSM2A, DOK4, RAB9A, TNK2, PLBD2, ANKS1A, SCN2B, TPGS1, SLC31A2, APOBR, GNAO1, PROP1, PDZRN3, CSNK2A2,
HEPACAM, TMPRSS13, TBC1D4, H2BC10, SLC49A3, UBTD2, DNPEP, ACSM5, KANK1, NTN1, CTAG2, TAS1R3, TCF3, PCDHGA10, UNC13D, ANOS1, ZNF621, UNC5A, CENPB, SLC8B1, SLC66A1, CD33, KAT6A, B4GALNT3, MT1F,
CREB1, INCA1, SLC16A2, PYCR1, ARLN, ADNP2, IFIT1B, PLB1, STRADB, ATAD2, SLC38A7, MAGEE2, DUSP5, SHH, OPCML, NTRK3, CHP2, MELTF, MAPK15, MLPH, KIDINS220, STAB2, SIDT1, EDRF1, RPEL1,
NDFIP1, AXDND1, RAET1E, HDGFL2, RHCE, DRD2, SPATA2, NID1, GRIN2C, LAMB3, KDF1, ABAT, MYZAP, TMEM52B, PFKP, MROH6, UNK, GALP, CAPN14, CNNM2, ANO10, MAN2A2, CPSF4L, NLRP13, CHD2,
SH3TC1, SYBU, TNFRSF25, TMEM201, KIF25, ADGRG5, MGAT5B, NLRP11, SOX30, KIR3DL2, PRRT3, DGKA, MEF2A, MCRIP1, SEMA4G, AP5S1, RGS19, TBC1D9B, TUFT1, KIF1C, DIO3, SEMA4A, MMP16, PIK3IP1, ROBO2,
PCDHGA1, CDCA4, ABCB6, ITGB4, RAX2, SDK2, DNAJC5G, ADAMTSL5, MKNK2, FCRLB, DRC12, CDC34, CTSC, GPR27, ACSM4, DEPTOR, NLGN3, VWA5A, DNAJB4, GNGT1, TMC6, FAM131C, ESCO1, KIR3DL1, BAIAP2,
ACTRT2, ZDHHC15, IL19, SLC45A1, ANKMY1, COL14A1, HLA-DRB1, VSIG4, AEBP2, PTPN2, ARL8A, OTOP2, TMEM44, HVCN1, BTBD7, RAB43, CBR4, CD3D, RWDD2B, FCGR2B, CLPSL1, RBM47, RASSF7, CLCN1, PLEKHA3,
NAGS, ENOX2, MR1, TTC32, DLL4, ATP8B2, AP3M1, NIPAL3, GNA15, PCYOX1L, CDRT15, CXCR3, CAVIN2, MAML2, FAT1, ATG4B, CDHR2, SYNE1, KCNMB4, GBE1, LECT2, B3GNT5, ARFGEF3, ERMP1, DRAXIN,
CHD5, RNF130, SIL1, TARS3, STAM, FXYD2, ZNF766, COL5A3, AZI2, CANX, SMOC2, TTC3, HK3, TNNI1, ZFAND2B, NIPA1, DUS1L, KRTAP4-5, TMC8, LAMC2, TMEM52, LTC4S, TP53I3, AQP12B, ABCC11,
RCE1, H4C8, WFS1, INAVA, KIF1A, TPCN1, GGA2, RECQL5, HACD1, BSG, PPP3R1, FNDC4, MMP23B, ZNF787, ADCY2, THYN1, MYBPH, PLCB3, MIOX, CALCB, DZIP1, ZNF415, REEP2, TOR3A, GAB2,
SFTPA1, HPF1, GEN1, CXorf65, OCM, MYPOP, ADGRF1, SAXO2, BDNF, ALDH1L2, CA6, DNAH11, SNTB1, ABTB1, CST4, LPCAT3, PIN4, TLE2, CCDC61, C11orf86, NPY5R, FOXP1, PLXNA2, EBI3, CFAP300,
WIPI1, DCK, ZNF616, IL40, DIAPH1, MNX1, PPP2R5E, IFNA16, SNX9, SLC10A3, TNFRSF4, SIGLEC12, SECTM1, GPR143, CSGALNACT1, PCDHGB3, HAS2, BBS2, TNFRSF11B, TMPRSS2, SIRPG, ZC3H7B, MYNN, SCNN1D, CRTAM,
ZC2HC1B, GRK6, CST2, KIAA1191, ZCCHC24, MOCOS, GALNT8, FOXR1, SELENOT, CYP11B2, PUM3, TMEM175, LYPLA2, BCL2L12, RGS7, NPHP4, SLC33A2, ARHGDIA, VPS13C, SNED1, TNRC6A, FERD3L, YOD1, C1QL3, SCRT1,
C19orf84, C2CD2L, ZNF764, NUDCD2, NDNF, SLC1A5, ATP13A2, WDR27, ELOVL2, SIRT7, FIZ1, KRTAP10-10, GNB1, REPS1, SLC52A2, PLEKHB1, DNMT3A, NPTX1, ANKAR, CNKSR3, UBE4A, FUT4, XPR1, TULP3, PDGFRB,
KRTAP3-2, ZBTB9, TSNARE1, EPHB2, RAD51AP1, GIT2, SOSTDC1, PCDHA10, ETV5, GSTK1, TRAPPC9, ADGRG6, FAM216A, PHYHD1, STK32B, HS3ST4, FOXA1, SRD5A1, ESPNL, ARFIP1, PIAS4, HTR1D, KCNJ15, PSG5, STAT3,
RBP7, PCARE, BOK, SLA, ASB2, SH3TC2, SNORC, H4C4, IRF2BP2, ESRRG, HERPUD1, PLEC, SLC38A10, ARPIN, LTBR, GFUS, SORL1, KCTD14, KLK12, UGT1A7, PDE6G, NEURL2, NOD2, ADISSP, MID1,
GARIN4, CLK4, ACSF2, USP20, KIR3DL3, PON2, CLDND2, EHHADH, SPINT2, ST3GAL1, FGB, CHRAC1, RER1, SLC3A1, GNRH1, KRTAP19-7, DDX60L, GRP, ULK1, SLC4A11, KDM4E, UHRF2, ITM2C, PCCB, GPR20,
TOP1MT, LDAF1, DOK3, PLXND1, DAPK1, G0S2, MYOZ2, TTC7A, NKX6-2, RAB24, ZBED4, FARP1, NME1, RABL6, RAB32, MNT, FGG, FBXL19, ANGPTL7, OSBPL3, ARHGAP39, SAR1B, ARHGAP32, ATAD2B, DPYSL3,
KIFC1, IFNA10, PTPN14, SLC25A35, CEBPD, H3C7, EPHB4, CHRNG, ID2, GMNC, PITX1, KRTAP9-6, NTSR2, SEMA3A, SKOR1, PRLH, PADI3, MUC20, ANP32A, KIAA2013, CHRM2, APOBEC3H, SLC43A2, BRD3, CFHR2,
LTA4H, PRIMA1, SLC35D3, SIGLEC8, TLCD5, LRRC24, CLCNKA, EMP3, MAP7D1, PPP1R3F, C5orf15, CEP19, MELK, CD247, TMEM185A, SULF2, RGS10, RMDN3, PLCH1, UGT2B17, ENTREP3, SPINT1, NIPAL4, KCNJ6, LDLRAD2,
TOR1B, ISLR2, ZBTB46, ACAP3, GABRD, FOXC1, MT3, KCNIP1, ACE2, PCDHGC3, AFMID, ST6GALNAC4, C8orf82, PDIA4, KDM5B, TRIM38, PGF, LRRC8A, IGF2BP2, CCDC88C, CACNA1D, POU4F2, H4C5, MLANA, TAS2R31,
MAPK1IP1L, PEAR1, WWC2, ATG16L2, KIRREL3, SEZ6L2, GABRQ, PAK1, SOCS6, CYP20A1, CELA2B, SLC75A1, ZNF783, AGRN, PITPNM2, PLEKHA4, FAM25A, SOWAHB, E2F1, ABHD17C, COQ10B, FAM185A, CHRNB3, LRRK1, TG,
UPP2, CYGB, PPP1R27, LEMD3, IFITM10, TSC1, SH3BP2, IFNE, IRF2BP1, CDKN2B, TLE5, GSTZ1, DNAJB1, PDCD1LG2, PODNL1, TRPV5, KIF7, ZP3, FBXO6, ZNF80, PCDHGA11, ACTL6B, H4C7, TNFRSF8, ABLIM1,
SLC4A3, DRC3, TMEM187, GZMM, PGGHG, MFHAS1, PRDM16, TRIM52, CDK17, XAF1, GRINA, PAG1, ZNF460, NRBP2, RIPK4, TMEM129, ARHGAP45, LUM, SOHLH1, HTR5A, PASK, PHF21B, XPNPEP2, FGF20, JPT1,
SP110, TIRAP, EPS8L1, RNF122, LRRC45, CDHR5, PLEKHA5, ADPRHL1, ITFG2, CSRP3, MAGEC3, ANKRD65, NLRP4, LRRC47, RAC3, DHRS3, ABCB11, ZDHHC14, ZNF532, SPN, TEX11, SPMIP8, ACAT1, SIK3, MARK4,
GATA4, SOCS1, MYO5B, PCDHB8, LRP6, PCM1, C3, POU2AF2, ANGPTL5, B3GNT2, PDGFD, ZNF182, ATP1A2, TCTN2, ATP6V0A1, RTL8C, N4BP3, TYR, GPR37L1, PLD1, TTYH3, IGFN1, CLCNKB, PRICKLE2, LYST,
TMEM181, CDC42EP5, VPS4B, CDC25B, GABRP, MANSC4, GABRB1, GORAB, FXYD6, EVC2, RNF44, TRPC6, HAVCR2, CASP4, MAPKAPK2, SLC45A4, CPEB3, SERPINE2, ARRDC5, SENP5, SNX8, HS3ST2, MBD3, GABBR2, PHF13,
CORO1C, FHDC1, SPARC, KIAA1614, CIMIP2A, TUBAL3, PER1, DCAKD, APOA1, FAM171A1, SLC15A1, ST6GALNAC6, NPB, FES, C1orf159, SLC35A3, SUN1, XKR6, VWA5B2, ASPSCR1, PTRHD1, HHIPL1, GGT6, PLXNB2, MADCAM1,
PLAC8L1, SMIM3, STXBP4, GBP5, SMTNL2, TAF11, EXD3, LRRC63, MMEL1, CASKIN2, CHSY1, DHX32, CRYBG1, TRIML2, MORN1, ADD1, ENAH, ZNF646, ZNF841, RILPL2, IGSF9B, GRID2IP, EPN3, ASIC5, ORMDL2,
FAM120A, ZC3HAV1, PIK3CD, RIDA, EREG, NEU4, SRPK2, PLEKHJ1, TDRD9, ATP6V0E2, ZDHHC9, PLPP3, DUXA, COL27A1, SMAD7, SLC7A1, EMX2, CARD9, PIGV, ACTN2, FSD1, TMLHE, GPR78, GFPT2, PMEPA1,
MIF4GD, CT47B1, NUAK2, PTPRU, VLDLR, TRIML1, GPC1, MTAP, ZFYVE21, FHIP1A, CIMAP1B, IGLON5, ZNF581, LIFR, DHX34, TBC1D2B, GP5, ANKRD2, C1orf56, H2BC1, PLEKHH2, WNT4, HRH1, DENND6B, OAF,
IGSF9, FICD, AP1S3, GNB3, ZBTB8A, SULT2B1, KCTD7, WDR76, SH2D5, ZNF468, LHX1, SYNGR4, DOT1L, BRPF1, ARHGEF10, KCNH6, HECW1, GSDMD, PIGL, MISP, KCTD9, NMRK2, BAHD1, USP35, PDLIM3,
CRYBA2, TNK1, ADH1A, SPIN1, EPHA8, FAM153A, MITF, CARMIL3, UBN2, TSC2, CERK, LRP11, NCR3LG1, ADH5, COMMD9, RERE, USP26, SMIM10, GCNT2, SOCS3, SKI, HLA-DRB5, CSF2, TMED3, BTG4,
GNG4, SCRT2, NHERF1, FDX1, ST3GAL4, LAMB2, IFT80, LONRF3, RIT1, ARHGEF5, NRG2, CSMD3, ZBTB42, MSTN, RUNX1, MTA3, NPAS4, HSPB7, PRKCG, IFT43, GLT8D2, PKLR, MAP3K21, AGPAT3, FOXH1,
SHROOM1, B4GALNT4, SLC16A5, USP54, HMX3, KLHL38, MAP7D2, PITPNB, CCDC87, IL17B, PHLDA1, TNFAIP2, PCDHB1, POU2AF1, SLC16A6, NRIP2, SLC22A5, FBXL6, IFNGR1, EMP1, ERGIC1, HSPA12A, PGAP1, IRX5, SIAH3,
WNT10A, H4C9, C1QTNF12, GRIP1, NMUR2, GABRE, GREM1, C9orf50, MIA3, SNX29, TPD52L3, SH3BP4, FMN2, H3-4, PMS2, ASCC1, ZNF777, OSGEPL1, FXR1, FCRL3, TPM3, IFFO1, ZBTB7B, COL6A3, MZB1,
DEFA5, GP1BA, METTL15, FTCD, ESR1, HEXA, VASN, MT1B, RABEPK, PITPNM1, GPR132, SYCP2L, WDR20, RANBP9, LY6K, DPP4, FBRSL1, TMEM278, CA5A, BHLHA9, CAV3, TCL1A, TMEM71, IRS1, THAP3,
KCNAB2, DENND1C, ECHDC3, ROBO3, CLIP1, SLC39A3, TPBG, PDGFA, GPR55, CUX2, GAL, MANEAL, ABCC9, CAPN2, TMEM234, ALOX12, CHKA, FAP, H3C11, VCF2, TSPO, IFT81, PLPPR1, DGAT1, ZNF689,
PKNOX2, MSX2, GOT2, TAS2R46, HPCAL1, USP32, PPIP5K1, CARNS1, TMEM50B, CLCN5, SLC13A4, TIGD5, BMAL1, SLC1A7, CFAP52, PAPLN, DUSP28, CEP170, KCNQ3, TAX1BP3, LMCD1, DHX40, MAP1A, ZNF692, SNTG2,
OAT, ECI2, COL28A1, CC2D1A, DUSP7, GRIN2A, KCNJ9, ZNF470, KRT2, USP6NL, GARIN5A, ZNF512B, TNFRSF21, ZCCHC13, JADE1, GLMN, SLC8A2, SLC29A4, PLIN1, SDF4, ITGB8, PRR7, ZFYVE27, CRIM1, LOXL2,
ARSL, BTC, SARDH, SOS1, PCDHGB1, RAB13, FADS6, NEU2, CCL20, RDM1, GNB2, PER2, FHIP1B, CATSPER4, PM20D1, C6orf120, COL5A1, MAGT1, HOPX, DCXR, JAG2, C3orf70, PLXNB3, CD274, GAA,
UPRT, USB1, GPR101, VWA1, H2BC17, TEF, ERP29, CDKN1C, UPK2, MIB2, SLC38A12, AGER, ZNF839, HIP1R, ADAM7, NKD2, CGNL1, ZNF282, UBLCP1, CADM4, BPHL, RHOF, TMCO4, HSPG2, PARP4,
EPHA2, BCKDK, ZNF789, CACNA1S, IQCK, FLVCR2, NUDT14, SLC25A41, TRIM62, SLC35D4, FADD, PECR, LDHD, NNAT, SFXN3, EFR3B, ABHD17A, SRPK3, H3C4, SLC30A3, SLC35G1, CPA2, C11orf52, CPLANE2, MUC22,
PDF, ARHGEF19, NEK2, KRT79, BACE1, KLF16, FASN, TUBB1, KCNH2, TLCD2, GALNT9, DDX39A, CELF3, CRYAA, ZC3H7A, RASSF2, NCOA7, NPPC, FNDC1, NTAN1, HSPB2, LRRN2, TMBIM1, ZNF425, CROCC,
DENND2B, GALNT3, CITED1, CDX4, ACBD3, NOTCH4, SLC7A5, CNGA4, PRDX4, ETS1, SOX7, CANT1, VAT1, GATD1, H2AC21, HSPA6, PRSS37, H4C1, PRKG2, PRR19, RFX3, EPHX4, NOTCH1, CHST11, TGM6,
TMEM213, DBN1, PEG3, C14orf180, H3C12, PRR18, DPY19L2, TJP2, CCNC, SH3RF2, INSYN2A, FAM193A, SLC16A12, CNTROB, MPRIP, TSPAN17, TMEM141, GLS, SLC25A22, TDRKH, SHARPIN, FOXO4, NAV1, SCARA5, CACNA1C,
SUSD6, LTAP1

Link: https://depmap.org/portal/cell_line/ACH-000562
